Organism: Homo sapiens
Source: Harmonizome dataset InterPro Predicted Protein Domain Annotations
Set type: protein domain
Association: protein-protein domain associations by sequence similarity to domain signatures
Measurement: association by computational motif search

Genes (7):
B4GALT6, B4GALT2, B4GALT5, B4GALT3, B4GALT1, B4GALT7, B4GALT4

Gene set: Galactosyltransferase, N-terminal
Link: https://www.ebi.ac.uk/interpro/entry/IPR027995
